GO term: L-methionine (S)-S-oxide reductase activity
Species: Homo sapiens
Database: Gene Ontology annotations
Description: Catalysis of the reaction: [thioredoxin]-disulfide + L-methionine + H2O = L-methionine (S)-S-oxide + [thioredoxin]-dithiol.
Identifier: GO:0033744
Synonyms: methionine-S-oxide reductase activity
Parent terms: is a oxidoreductase activity, acting on a sulfur group of donors, disulfide as acceptor
Aspect: molecular function
Evidence codes: EXP inferred from experiment; IBA biological aspect of ancestor; IEA electronic annotation

Genes annotated directly (1):
- MSRA (methionine sulfoxide reductase A): enables, EXP PMID:10452521; EXP PMID:12039877; IBA; IEA
